Organism: Bos taurus
Source: Gene Ontology annotations
Aspect: molecular function
Evidence codes: IBA biological aspect of ancestor

Genes annotated directly (1):
- ADM: enables, IBA

GO term: adrenomedullin receptor binding
Binding to an adrenomedullin receptor.
Identifier: GO:0031700
Parent terms: is a G protein-coupled receptor binding
